Organism: Candidozyma auris
Source: Gene Ontology annotations
Aspect: molecular function
Evidence codes: IEA electronic annotation

Genes annotated directly (2):
- B9J08_001241: enables, IEA
- B9J08_001929: enables, IEA

GO term: L-histidine transmembrane transporter activity
Enables the transfer of L-histidine from one side of a membrane to the other. L-histidine is 2-amino-3-(1H-imidazol-4-yl)propanoic acid.
Identifier: GO:0005290
Parent terms: is a aromatic amino acid transmembrane transporter activity; is a basic amino acid transmembrane transporter activity; is a L-amino acid transmembrane transporter activity; is a azole transmembrane transporter activity
